tRNA demethylase activity
Macaca mulatta, Gene Ontology annotations

Catalysis of the removal of a methyl group from one or more positions within a tRNA molecule.

Identifier: GO:1990984
Parent terms: is a oxidative RNA demethylase activity; is a catalytic activity, acting on a tRNA
Aspect: molecular function
Evidence codes: IEA electronic annotation

Genes annotated directly (3):
- ALKBH1 (alkB homolog 1, histone H2A dioxygenase): enables, IEA
- FTO (FTO alpha-ketoglutarate dependent dioxygenase): enables, IEA
- ALKBH7 (alkB homolog 7): enables, IEA
